F11R (Homo sapiens): relations recorded in curated interaction databases

F11R interacts with AFDN (BioGRID/HPRD) [PMID 10856295]; AMBN (IntAct) [PMID 32814053]; ARF6 (BioGRID) [PMID 34079125]; ASIP (HPRD) [PMID 11447115]; BDNF (IntAct/BioGRID) [PMID 21988832]; CAMLG (IntAct/BioGRID) [PMID 32296183]; CASK (IntAct/BioGRID/HPRD) [PMID 10856295, 11120739]; CCDC8 (BioGRID) [PMID 24711643]; CD81 (IntAct/BioGRID) [PMID 30024968, 32900848]; CDH1 (BioGRID) [PMID 25468996]; CFTR (IntAct) [PMID 36012204]; CSNK2A1 (HPRD) [PMID 7646439]; DDX39A (BioGRID) [PMID 32393512]; DIRAS3 (BioGRID) [PMID 34079125]; DNAJB6 (BioGRID) [PMID 33961781]; DSG4 (BioGRID) [PMID 33961781]; ELAVL1 (BioGRID) [PMID 19322201]; F2RL2 (HPRD) [PMID 17057644]; FAM114A2 (HPRD) [PMID 10877843]; HRAS (IntAct/BioGRID) [PMID 30194290, 30442766, 30639242]; IL12A (IntAct/BioGRID) [PMID 28514442, 33961781]; ITGA2B (HPRD) [PMID 11171323]; ITGAL (HPRD) [PMID 11812992]; ITGAV (HPRD) [PMID 12750158]; ITGB3 (HPRD) [PMID 11171323, 12750158].
F11R interacts with JAGN1 (IntAct/BioGRID) [PMID 32296183]; KCNJ2 (IntAct) [PMID 32541000]; KCNK3 (IntAct) [PMID 36012204]; KRAS (IntAct/BioGRID) [PMID 30194290, 30442766, 30639242, 34079125]; LARP4B (IntAct) [PMID 32814053]; LRRC15 (BioGRID) [PMID 33961781]; MARCHF2 (IntAct/BioGRID) [PMID 32296183]; MAX (BIND) [PMID 12808131]; MBLAC2 (IntAct/BioGRID) [PMID 28514442, 33961781]; MMP14 (IntAct/BioGRID) [PMID 32296183]; MPDZ (HPRD) [PMID 11689568]; MRI1 (IntAct) [PMID 32814053]; MYADM (IntAct/BioGRID) [PMID 32296183]; NRAS (IntAct/BioGRID) [PMID 30194290, 30442766]; NTNG1 (BioGRID) [PMID 33961781]; OSGEP (BioGRID) [PMID 33961781]; PARD3 (IntAct/BioGRID/HPRD) [PMID 11447115, 12953056, 17057644]; PEX19 (IntAct/BioGRID) [PMID 21988832]; PGAP2 (IntAct/BioGRID) [PMID 32296183]; PICK1 (IntAct/BioGRID/HPRD) [PMID 15811349, 26186194, 28514442, 33961781]; PKHD1 (BioGRID/HPRD) [PMID 11447115, 12953056]; PLCD1 (BioGRID) [PMID 33961781]; PRKCA (HPRD) [PMID 7646439]; PRKCZ (IntAct/BioGRID/HPRD) [PMID 17057644, 25241761]; PTPRB (HPRD) [PMID 12234928].
F11R interacts with RAB2A (BioGRID) [PMID 34079125]; RAB35 (BioGRID) [PMID 34079125]; RABAC1 (IntAct/BioGRID) [PMID 32296183]; RHOB (BioGRID) [PMID 34079125]; SELENBP1 (BioGRID) [PMID 33961781]; SGTA (IntAct/BioGRID/HPRD) [PMID 16189514, 21516116, 25416956, 32296183]; SLC30A2 (IntAct/BioGRID) [PMID 32296183]; SLC35A1 (IntAct/BioGRID) [PMID 32296183]; SNAP47 (IntAct/BioGRID) [PMID 32296183]; STAC2 (BioGRID) [PMID 33961781]; STRIT1 (IntAct) [PMID 32296183]; SYT6 (BioGRID) [PMID 33961781]; TEX101 (IntAct/BioGRID) [PMID 30097533]; TJP1 (BioGRID/HPRD) [PMID 10856295, 12953056]; TMEM100 (IntAct/BioGRID) [PMID 32296183]; TMEM147 (IntAct/BioGRID) [PMID 32296183]; TMEM216 (IntAct/BioGRID) [PMID 26638075]; TMEM86B (IntAct/BioGRID) [PMID 32296183]; WIF1 (BioGRID) [PMID 33961781]; ZDHHC17 (BioGRID) [PMID 33961781].
F11R is in a complex with ITGA2B (CORUM) [PMID 11171323]; ITGAV (CORUM) [PMID 12750158]; ITGB3 (CORUM) [PMID 11171323, 12750158].